Organism: Homo sapiens
Source: CellMarker 2.0
Tissue: Pituitary gland
Condition: Pituitary neuroendocrine tumor

Marker genes (1):
- PROP1 (PROP paired-like homeobox 1): experiment (PMID 34758873)

Cell type: Progenitor cell, Pituitary gland, Pituitary neuroendocrine tumor
Cell Ontology: CL:0011026
Papers: Annotation of pituitary neuroendocrine tumors with genome-wide expression analysis. Acta neuropathologica communications 2021 (PMID 34758873)
